FTH1-related iron overload
Homo sapiens, Orphanet rare diseases and associated genes

A rare disorder of iron metabolism and transport characterized by elevated serum ferritin levels, increased serum iron, increased transferrin saturation, and heavy iron deposition in hepatocytes. Iron deposition has also been indicated in heart and bone marrow, while hematological examination of peripheral blood shows no abnormalities.

Identifier: ORPHA:247790
Parent terms: is a Disorder of iron metabolism and transport; is a Rare metabolic liver disease

Associated genes (1):
- FTH1 (ferritin heavy chain 1): disease-causing germline mutation(s), PMID:11389486
